Disease: HELIX syndrome
Species: Xenopus laevis
Database: Alliance of Genome Resources disease annotations
Description: A syndrome characterized by hypohidrosis, electrolyte imbalance, lacrimal gland dysfunction, ichthyosis, and xerostomia that has material basis in homozygous mutation in the CLDN10 gene on chromosome 13q32.
Identifier: DOID:0070746
Synonyms: HELIX; hypohidrosis, electrolyte imbalance, lacrimal gland dysfunction, ichthyosis, and xerostomia
Parent terms: is a autosomal recessive disease; is a trichothiodystrophy; is a syndrome; is a Water-Electrolyte Imbalance; is a Hyperhidrosis; is a Xerostomia
Evidence codes: IEA electronic annotation

Associated genes (1):
- cldn10.L (claudin 10 L homeolog): implicated via orthology, IEA based on CLDN10 (Hsa)
